# ZNF589 (zinc finger protein 589)

Organism: Homo sapiens
Source: ChEA3 tissue library, adipose
Content: genes co-expressed with the factor in samples of this tissue

Co-expressed genes (300):
MRPS18AP1, MOGAT1, CD96, ALG9, KRT79, HSD17B12, OSBPL11, ACAA2, BBOX1, ACAD8, CPT1B, TRPM8, SSTR3, HADHA, BCKDHB, UQCC1, FAR2, AKAP5, ACER3, LBHD1, RIMS4, NCOA4, VILL, TXLNG, FAM219B,
ETFDH, ECHDC1, HADHB, CA5B, RNF125, CASP7, SLC67A2, REN, LACTB2, KIF21A, AGK, DIXDC1, ANKDD1B, SV2A, CHCHD7, MVD, PDSS2, TMED5, CMYA5, LIMS1, TRMT2B, GFM1, MOSPD2, CHI3L2, PEX11A,
TCAIM, ZYG11B, RAB19, PCK1, IDI1, DLAT, SLC25A20, PPTC7, LPCAT3, LGALS12, ARL6IP1, FBXO8, MIEF1, DCTN4, CHIAP2, TMTC2, FAM217B, PDK1, LETM1, CKMT2, GAS2L3, KLHDC8B, LPL, ABCB10, AP3B2,
CPT2, SCAMP5, PDE1B, PDHA1, MCCC2, PANK3, NDUFS1, PGM1, IDH1, AMBRA1, ASS1, TMEM164, DMKN, PANK1, ALAS1, PEX19, HSDL2, ZNF354A, ZFP28, CHP1, ZNF436, FCRLA, DDIT4L, PTCD3, ZNF117,
ME1, SLC9A6, PRXL2A, ACLY, NR1H3, PAFAH2, ABHD10, PPP1R3D, STBD1, SYN2, CLMN, PLCXD1, FANCE, RBM24, ACADM, PPIHP1, ETFA, GIPR, USP51, APMAP, NSDHL, HAVCR1, ACSL1, ADIPOQ, CKMT1B,
ACSS2, DERL1, TRIM24, PLAAT5, MKNK2, ACAT2, DHTKD1, TUB, PDHX, SCO1, CS, PNPLA3, IARS2, ERV3-1, F5, SLC25A13, NDUFAF7, FLVCR2, UBQLN1, SLC27A3, TMPRSS5, ALDH3B2, ZSCAN31, SERPINI1, APOC1,
AOC2, HILPDA, MRPL35, POLR2B, EHBP1, HOMEZ, GLRX2, FAM47E-STBD1, ACSF2, COX18, IPO5P1, LNPK, UQCRC2, HOXB6, ADPGK, ADAM18, AFG3L2, HMGCS1, ATMIN, MAPK10, GTPBP10, GPD1, USP33, TMEM131L, FERRY3,
ACY1, MRPS25, PGD, PLCD4, FASTKD1, ASH2L, MRPL44, MSMO1, ACAP2, VPS45, C19orf12, OCRL, DBT, FIG4, MTRNR2L4, LYPLA1, SCARB2, DNAJC28, INSIG1, MTRF1, MPP7, TMEM135, DECR1, RHOT1, PCCB,
UQCC3, MTRNR2L5, NECAP1, ME3, UBE4A, HMGCR, FCRLB, OCA2, PLEKHA8P1, QRSL1, KLHL10, PDE3B, ATR, EPHB2, LRRN4CL, UHMK1, SHROOM2P1, TSHR, FASTKD5, RP11-155G14.5, ISOC1, LYRM7, GATC, CACUL1, PLIN2,
TMIGD2, DTWD2, KCNAB1, SLC16A14, STYX, NQO2, HAUS2, TRHDE, ZNF195, FCHO1, RBBP9, RMND1, SMYD4, PDCD6IP, RNF170, SAXO6, LSS, SUPV3L1, COL5A3, DARS2, CCDC126, GRB2, COX15, SHMT1, SORT1,
APOC1P1, PLA2G12A, RAVER2, MPC1, KLHL25, LRRC31, TOMM70, BAG5, LRRC8B, CITED1, TEFM, ACAD11, ZNF45, GUF1, STAR, FNDC4, PRORP, AMELY, TMEM69, GTF3C3, OSGEPL1, XPNPEP1, FITM2, CYCS, NFS1,
YARS2, SLC16A7, GLUD1, NDUFA10, CDH22, SAT1, UNC13B, GPR180, HSD17B4, IBTK, ITIH1, LRRC9, HFE, MVK, KCNK3, SLCO4C1, PRKAR2A, CXorf58, RP11-1113L8.6, FDPS, MAPK8IP2, HIBCH, TMLHE, CYP4F12, DUS2
